Cardiac myofibril
Homo sapiens, Enrichr library Jensen COMPARTMENTS

Set type: proteins located in a subcellular compartment
Resource: http://compartments.jensenlab.org/

Genes (44):
ACTC1, CCAR1, GSN, ITPA, EEF1A2, SMN2, ALDH7A1, TCAP, KCNQ1, ERCC6, FHL2, LDB3, CKM, COPB2, CALM3, SRRM1, SUCO, MGAM, NRG1, CRYBB2, TNNT1, MYH7, MYLK, REL, TNNT2,
MYL2, TNNI3, MYBPC2, NEBL, GJA1, CAMK2B, PCAT4, TTN, MYBPC3, MYL9, HINT1, MMP10, TNNI1, TNNI2, CALM2, CALM1, MYPN, NT5M, WDTC1
